E2F4 CH12.LX mm9
Mus musculus, Enrichr library ENCODE TF ChIP-seq 2015

Set type: target genes near binding peaks of a transcription factor in ChIP experiments
Resource: http://genome.ucsc.edu/ENCODE/downloads.html

Genes (1999):
Mrpl14 Zbtb33 Prpf38a Irf1 Parpbp Tedc2 Pole3 9430015G10Rik Pom121 Pomk Itprip Ap3m1 A730008H23Rik Imp4 Tfap4 Snx3 Zbed5-ps Taf6 Sars2 Ptrhd1 Nap1l4 Hmx2 Arl6ip6 Cnpy4 Fam111a
Tdp2 Aars1 Rexo5 Spc24 Tbc1d17 4933430I17Rik Cd2bp2 Mtrr Cbx5 Epc1 Wdpcp Tmem43 Hmbs Lrch4 Mrnip 2210408I21Rik Tab1 Mtfr2 Pdzd11 Gnb2 Pdcl Rnf168 Myo1c Fbxo47 Tm9sf1
Cdca4 Ylpm1 Shmt2 Zfp428 Pmaip1 Got1 H2bc7 Oscp1 Safb Rps6ka5 Ost4 2610020C07Rik Kctd2 Nol8 Hnrnpm Myb Cstf1 Tedc1 Etf1 Hars1 Jak3 Cd52 Naa50 Mtrfr Zbtb8os
Nudc Usp39 Arv1 Gapdh H4c4 Aplf Med6 Espl1 Gnb1l Ppox Polr1h Cfap20 Cops3 Ppil4 Trappc1 BC037704 Lims1 Nup62 Tcf19 Tbcd Timmdc1 Polh Ap4e1 Ribc1 Cnbp
Smim8 Eloc Wrn Pafah1b2 Mmgt1 Dxo Rsl1d1 Tcea1 Nsmce1 Txndc12 Pola2 Cklf Leprot Fen1 Rpl7 Zdhhc24 Apmap Atp5f1a Orc1 BC049762 Srsf11 Xrcc2 Rad51 Rfc4 Eri1 Pde12
Dbr1 Depdc1b Baz1b Zfp367 Ipp Nvl Atg16l1 Chchd4 A430005L14Rik Timm8b Erh Mvb12a Tmem158 Dcps Ssmem1 Ruvbl2 Yme1l1 Kif13b Neat1 Mettl9 Gmps Rpl4 Pex7 Fra10ac1 Carhsp1
Cdc25a Zwilch Mrm3 Timm50 Cc2d1a A930005H10Rik Eif2s2 Med27 Lin52 Zfp300 Ifit2 Atp5pd Emc3 Adat3 B3gnt2 Smarca5 Syngr4 Adarb1 Hcfc1r1 Tbcb Prps1l3 Ticrr Apoo-ps Cpap Cherp
Smc5 Smarcc1 Cpsf2 Tmem63b Gm38431 E2f2 Kxd1 Arrb2 Psenen Vps52 Arb2a Ssbp4 Cep152 Palb2 2310033P09Rik Phgdh Paip2b Acot13 Exosc10 Abracl AI506816 Gna15 Mcm10 Mthfd1 Hinfp
Ing2 Osbpl1a Lamtor2 Ncapd3 Incenp Uqcc5 Pgp Men1 Efhd2 Nfkbil1 Spc25 Eny2 Magt1 Pou2af1 Liph Sdhd Dazap1 Mettl15 Traip Bod1l Anapc5 5430416N02Rik Cdk1 Cmc2 Gm5464
Ubr7 Cc2d1b Haus6 Cars2 Mad2l1 Eme1 Zfp784 Cep57l1 Mcm3 Clns1a Orc6 9230114K14Rik Aurkb Upf3b Vamp3 Abcb6 Hmgn1 Igsf9 Diaph3 Cip2a Tbc1d10a Bard1 Med8 Lmnb1 Zng1
Vps26c Dnajb1 Cdc42ep4 9330159M07Rik Ascl4 Slc9a8 Mdm2 Ddx39b Zfp512 Ttll5 H2-Q9 Psmb9 Pole4 Mis12 Tra2b Zfp868 H2ac7 Mrm1 Zfand6 Mapk14 Mcm6 Zfp51 Dnase2a Zfand2a Eif1ad
Ubac1 Fastkd2 Timm9 Retreg3 Cinp Brd9 Tob2 Usp5 Tctn3 Cenpq Pdp1 Cenpu Cep70 Chchd1 Pter U2surp BC068281 Agfg2 Gsk3b Med9 Fhod1 Phactr4 Foxd2os Rpl24 Abhd13
Gm2518 Kbtbd4 C87436 Ssr3 Niban1 Cstf2 Smc2 Polr1has Psmc4 Psmb7 Ttc9c Ptpa Gm14634 Mdh1 Ilf3 Setdb2 Kifc1 Fancl Klf10 Gid4 BC003331 Itpr1 Sgf29 Cstf2t Limk1
Septin10 Zbtb3 Lbr Pmf1 Spg7 Helb Snrpb Cnot9 Fmr1 Ly86 Gpr19 Prkci Slc39a9 Pyurf Tubg1 Orc4 Uggt1 Ccna2 Ddx20 Ccnb2 Gna11 Daglb Dido1 2700049A03Rik Ppat
Gm6644 BC004004 Tuba1b Ormdl1 Slc9a5 Cdk5 1810034E14Rik Ppig Kansl2 Rnaseh2c Rdm1 Gtf3c2 Ppp1r37 1700003G18Rik Cdc123 Copg1 Cwc25 Sclt1 Raver1 Ndufb11 Mrpl28 Rpusd1 Txnl4b Mgme1 Tmem243
Pnkd Mapk7 Troap Nolc1 H3c3 Zcchc2 Appbp2 Ift140 Tmem45a Abcc10 Zfp472 H2bc22 Tnfaip8l1 Cep97 Phtf1 Map3k11 Wdr48 Ogfod2 Rttn Ogg1 Ssrp1 Pclaf Fadd Recql4 Tmem39b
Tada1 Pxmp2 Mzt2 Tecr Wdr45b Dnajc2 Cenps Grpel2 Gpaa1 Pms2 Tada2b Rbmx Mzt1 Mdc1 Hsf2 Cep55 Pde6d Rad51ap1 Slc39a7 Xpo5 Itch Eif4b Kifc5b Snhg15 Jpt2
Cdca8 Vrk3 Usp32 Kif23 Mapk3 2810408I11Rik Sbds Zfp810 Pole Apool Hexim2 Scaf4 Sf3a2 Dpagt1 Phf11d Swi5 Hikeshi H2az1 Ncbp1 Xpo1 Rxrb Atf2 Rpl41 2810454H06Rik Otulinl
Foxred1 Slc25a11 Fkbp5 Tnpo3 Birc5 Hars2 Pomt2 Ewsr1 Msh5 Ppp1r8 Cdca5 Abcd1 A630089N07Rik Slc16a10 H2-Q4 BC003965 Taf11 Cops5 Supt4a Tmem11 Wtap Rac1 Eif2ak2 Cox10 Metrn
Rhebl1 Pcdhgc4 Scrn2 Pbk 2810408A11Rik Snrpd1 Ppp1r16a Mrpl46 Rabl6 Papola Gys1 Slfnlnc Fastkd3 Cep83os Sgo1 Vps29 Fam110a Med18 Haus2 Tuba1c Mns1 Cdc20 Pigf Nrm Supt3
Dhx16 2410006H16Rik Kif11 Hnrnpll 4930465K10Rik Zfp871 Naca Tbc1d24 Sass6 Safb2 Cep250 Zfp383 Trip13 Golga2 Rnu11 Zfp384 Ro60 Zc3hav1 Rfx1 Sp2 Snrnp48 Slc31a1 Sec16b Casp8ap2 Eif1
Nup133 Sfpq Sf3b2 Eif2d Atxn2l Syn3 Fut8 Zmym6 1700028E10Rik Tubd1 Primpol Tasor Snapin Egr2 Aaas Htatsf1 Zfp229 Nabp2 Zfp930 Cenpe Dut Naa38 Nubp2 Nadk2 Pwwp2a
Mcm8 Mfsd11 Clspn Rhbdd3 Serhl Rfc3 C2cd3 Ndc80 Dnajc8 Poc1a Dele1 Cdip1 Rgmb Tle4 Zfp862-ps Fancf Fdxr Hsp90aa1 Fads1 Zfp672 Skap2 Tex13b Slc75a1 Pa2g4 Mettl14
Hmg20b Atp8a1 Katnb1 Gm20605 Zmynd19 Arid3a Fbxo44 Casp2 Mynn Uhrf1 Ap2b1 H2-DMa Zmiz1 Rps11 Usp19 Tmem242 Supt16 Trim28 Tipin Akap8 Ube2l3 Atf7 Irak4 Ehd3 Thoc2
Psmc3 Odf2l Erg28 Nbr1 Maml1 Tram1 Rrad Kmt5a Gls Tsen34 6330549D23Rik Rnf167 Cercam Skic2 Snhg5 Slc7a1 Mospd3 Stat3 Saxo6 Ccdc15 Med15 Tmem167 Ogfod3 Tmed1 Tra2a
Morc3 Sh3gl1 Cds2 Stag1 Mtcp1 Dzip3 STRA13 Rpl18 Mtmr4 AW046200 Zbtb24 Dars2 Ppme1 Utp3 Lrrc14 Ftsj1 Nubp1 Prkce Calm2 Tmx1 E2f5 Ctc1 Tma16 Drg1 Hnrnpk
Zc3h6 Kbtbd8 Cldn25 Hps5 Nde1 Thrap3 Gmnn U2af1l4 Nap1l1 Cog4 Aspm Rhno1 Sema3g Slc16a1 Rps2 Ints3 Afg2a Rsrc2 Dnajc14 Slc25a19 Slc43a3 Rpl11 Tiprl Nhlrc2 Ttll9
Vat1 Lsm4 Rbm48 Timeless Polr3gl Ppp4r3a Hat1 Trappc2b Med29 Alg10 Dpm3 Ccdc91 Tmco1 Cirbp Bud31 Sfswap Knl1 Cdca2 Crat Mmut Dynlrb1 Scai Ccng2 Lipt2 Pycr3
Commd9 Cfap61 Amdhd1 Strap Adpgk 9330151L19Rik Cables2 Rps3a1 Birc6 Ncapg Nle1 Zfp143 Fbxl3 Cenph Bpgm AA465934 Nbn Pars2 Actr2 Appl1 Stk35 Foxd2 Tbccd1 Numa1 Tmem69
Snai2 Smyd3 Srsf7 Frg1 Ppip5k2 4930478L05Rik Txndc16 Pex19 Rpain Tnks Mgat1 Sc5d Rbck1 Trim68 Nek2 Ifrd2 Tbc1d15 Umad1 Eif3d Ddx50 Lsm6 H3c11 2500004C02Rik Tnfsf9 Ralgapa2
A230072C01Rik Chmp7 Ltn1 Utp23 Mettl28 H4c8 Ier2 C230035I16Rik Dis3 Ganab Stat1 Lrrc57 Stxbp1 Smarcd1 Dtl Spag5 Pop7 Mef2b Tpx2 Mcm4 E2f1 Dpm2 Sec23b H3c10 Ubb
Ect2 Tex9 Rnps1 Kif18a Mboat7 Tecpr2 Pias1 Arhgap11a Wdr53 B230219D22Rik Cep41 Dhx15 Fdps Pex2 Uba52 Chaf1b Mrpl42 Mcmbp Zfp940 Atm Mdh1b Dhps Exo1 Kmt2b Scaf1
H2-M3 Rfc5 H2ac11 Ankle1 Tmed5 Shmt1 Etaa1 Snx33 Pcnt Cdc34 Cchcr1 Mbnl3 Taco1 Myc Cct6b Mrpl39 6030458C11Rik Exoc5 Hira Rad9b Saysd1 Ccdc138 Ing4 Oser1 Ipo11
Haus8 Plaa Wdr33 Zzef1 Airim Brca1 Pygb Gins3 Plk1 Cdnf Rpl23 Tm9sf4 Nup50 Osbpl7 Pja1 4930555B11Rik Mettl8 Pkmyt1 Epg5 Tnrc6c Ndufv1 Ccnf Kif22 Snord49b Cab39l
Rpa2 Tial1 Dcaf12 Trmt10a 1110059E24Rik Cyb5d2 Scaf8 Eed Ptma Gins2 Clpp Optn Smchd1 Exoc4 Brd2 Sf3a3 Limk2 Cenpb Rad18 Ndufs8 Nmral1 Dnajc13 Glyr1 Tor1aip2 Lrrc51
1700086O06Rik Ctcf Pimreg Taok2 H4c11 Nup153 Nucks1 Pex1 Polr2m Fanca Zfp84 Tmem33 Zfp961 Dnajc9 Azin1 Abraxas1 BC030867 Fnbp4 St3gal1 Snord49a Elmo2 BC052040 Pramel12 Pold3 Sertad2
Aamp Melk Micu1 Foxn2 Clhc1 Dpf3 Blvra Tubgcp6 Prmt5 Tmem256 Zfp846 Tstd2 Tatdn3 Prkd2 Eri2 Dhx9 BC031361 Rassf7 4930558J18Rik B3galnt2 Pan2 Tmem60 Ccdc88a Cep128 Gm17769
Mrps18c Mrpl30 Prpf18 Snord43 Zfp689 Snrpa1 Smcr8 Riox1 Mybl2 Wdhd1 Srpra Zfp180 Zbtb11 Ferry3 Rfc2 Snx5 Eme2 Akt1s1 Cactin Tbcc Czib Trmt6 Rps6kb1 Hey2 Nop56
Uxt Spty2d1 Bnip1 Kif20a Dop1a Calu Irak1bp1 Ap4m1 Ttf2 Derl3 Pmm2 Ift80 Kif20b Nr4a2 Zfp763 Trim9 Eprs1 Adk Rbm8a Ciz1 Bub1b Dnah1 Trim33 Mettl26 Virma
Mrpl38 Psat1 Desi2 Cblb Tpr Mre11a Spidr Terf2ip Esyt1 Cep57 Atp5mf Inafm1 Npat Ckap2l Rev3l Blm Esco2 Bub1 Opn3 Top2a 1110020A21Rik Gm16845 Tubgcp3 Knstrn Yeats4
Fancg Rfc1 Cnot8 Rps10 Smyd4 Slbp Hmgn5 Nfe2l2 Plrg1 Pisd-ps2 Tmem143 Arl5a H4c3 Arhgap19 Uba2 Uba1 Fdft1 Eif2b4 Pfas Ago3 Mpdu1 Atad5 Ythdc1 Abcf2 Bag6 1110059G10Rik
Dhfr Mtmr10 Fmr1os Tpd52l2 Slc26a6 Lsm3 Cenpn Zfp688 Lyrm7 Klf13 Socs3 Fam76b Rpph1 Emg1 Rmi2 Rnf2 Slc10a7 Rpn2 Pias4 Coa7 Siah1b Tmem186 Ehd4 Atg16l2 Ice2
Mir5131 Slc11a2 Cnot4 Gm5141 Mtor Lrr1 Asb1 Acadsb Dnajc10 9330020H09Rik G3bp2 Nemp2 Rer1 Kif18b Usp36 Ggact Nutf2-ps1 Dhodh Blzf1 Rpp21 Pla2g4a Senp1 Antkmt Pot1a Prim1
Haus4 Cdc45 AW146154 4933405L10Rik Hnrnpr Tmem170 Etohd2 Rrp1b Gm3604 Rnaseh2b Zfp934 Mdn1 Obi1 Paf1 Opa1 Txlna Atp5mc2 Cep72 Oxsr1 Ssna1 Srrm1 AA543186 Smc3 Fem1c Paics
H2az2 E2f8 Panx1 Tonsl Gfi1b Fip1l1 H4c1 Letm2 Arpp19 Pacc1 Glod4 Nmt2 Aurka Rbm3os Sod1 Sumo1 Klhl11 Aldh16a1 Stx11 Chaf1a Eif4enif1 Gemin6 Trim37 Rnft1 Sf1
Atad2 AK010878 Ufc1 Zfp39 Cfap206 Iqgap3 Trim25 Ntan1 Yipf5 Cspp1 Sinhcaf Rab11b Rbbp4 E2f7 Timm21 Flnb Zfp668 Med11 Snrnp35 Rbbp5 Ddx11 Mis18bp1 Mbd5 Hint3 Hmmr
Qsox2 Ube2v1 Hspa14 Szt2 Pitrm1 Prps1 Tceal9 Tmem67 Vrk1 Selplg Slfn3 Ppp1cb Hus1 Pot1b Brca2 Ttk 2610005L07Rik Phf23 Mthfd1l Hint1 Alg3 6230400D17Rik Cpox Dnajb11 Chtf18
Mrps12 H3c1 H4c12 1700102H20Rik Cntd1 Bcap31 Mki67 Kif4 Ark2n Cd70 1110004F10Rik Sac3d1 Hexd Zfp473 Erlin2 Gm15545 Fam72a Iqcg Nudcd2 Get1 BC055324 Saal1 Uap1 Rps16 Sphk2
Ap5m1 Kctd5 Ranbp1 Dlst Hmgb1 Orc2 Ercc6l Relt Pim3 Rtel1 Dctpp1 Ccdc167 Snrnp70 Gpatch8 Pus7l Ube2n Stt3a Txndc11 Nop2 E2f3 Wbp11 Zbtb5 Kat7 Phf19 Plekhj1
Hprt1 Rbm10 Ss18l2 Ap5z1 Cbx1 Pdap1 Ncapd2 Zfp207 Polr2i Rbl1 Stk4 Poc5 Tmem214 Actl6a Dynlt1b Cdc25c Atg14 Eif4a2 Kcnk5 Snora78 Lmbrd2 Rbm14 Wrap53 Ufsp2 Rsrc1
1700125G22Rik Mrps11 Scaf11 Nudt6 Rad21 Smg9 Ubac2 Txnl1 Eif3a Ipo7 Atp5po Kdm5d Nrde2 Anp32e Cad Rangap1 Brat1 Hnrnpul2 Uvssa Tbc1d31 Faap24 Nme7 Rps5 Zw10 Tfam
Mir212 9230116N13Rik Man1b1 H2ac10 Rpusd2 Slc38a10 Scfd1 Zfp438 Msmo1 Il4i1b A930003A15Rik Cdr2 Mkks Mrps18b Ttc1 Higd2a Gpr180 Xpc Ttf1 Moap1 Prc1 Fbxl8 Oip5 Slc29a2 Xrcc3
Ddhd1 Naa40 Klf7 Zfp696 Coq7 Eif4a1 Cntrob Hirip3 Aarsd1 Nup107 BC053749 Psmc3ip Exosc6 Hmg20a Bcl10 Hspbp1 Cox8a Tmem101 Mcu Nsun5 H2bc11 Smc2os Tmem109 Rpsa Dpysl2
Zranb3 Zfp598 Prpf3 Akr1b1 Dhx38 Phtf2 Siva1 Poln Cetn3 Nup85 Pigb Dusp1 Mir713 Tbc1d23 D330041H03Rik Gm20604 Mrpl40 1500015A07Rik Nelfe Rbm3 Srsf6 C2cd2l Rad51c Gm2093 Rps20
C2cd5 Rnf8 Pigo 1700123M08Rik Mastl Pisd-ps3 Zfp28 Dtnbp1 Ift74 Cmss1 Hsd17b12 Pigu Kash5 Cenpf Cdk5rap3 Coa3 Rad9a Zfp81 Clk4 H2bc3 Ska2 Nudt5 Map2k5 Ncapg2 Ptrh2
Cmtr1 Gabpb2 Prim2 Mis18a Ogdh Arl13b Hmgb2 Gm14023 Zswim9 Lrrc40 Appbp2os N4bp2l2 Fignl1 Helq Mcm7 Ythdf2 Msh2 Ythdc2 Cenpc1 Snx11 Rps18 Vps35 Pole2 Ubn1 Ift27
Siral2 Snrpc Npm1 Brd8 Pcx Zbtb45 Colgalt1 Whr1 H2bc14 Zfp952 Cdc6 1810014B01Rik Ak2 Zc3h18 Mir707 Isy1 Btd Pfkfb4 Serbp1 Gtse1 Gm5475 Cyren Map3k7 Snx17 Nkap
Fkbp15 Ash2l Gm11110 Magoh Pnkp Otud6b Rpl37a Mterf3 Itgb3bp Snhg9 Tk1 Cnot6 Cisd1 Toe1 Cnot3 Ska1 Atxn7l3 Ppp1cc Uchl5 Lsm5 Rnf10 Rgs9 Smc4 H2bc12 Pelp1
Erich1 Cradd Selenoh Rpl3 Fiz1 Tigd3 Tfrc Psmc2 Dcaf1 Zfp213 Zfp653 Cdc5l Fbxo45 Nup155 Mtch1 Psap Dcbld2 Tmed3 Chkb Pigbos1 BC029214 Rpa3 Fcho1 Hacl1 Rtcb Mrfap1
Sf3b1 Ccm2 Lockd Enkd1 Pex39 Larp7 Agbl3 Anapc11 Mepce Pagr1a Crkl Zfp692 Hspa8 Dscc1 Cript Alg8 Rcbtb1 Tmem14c Tapbp Prr11 Cep120 Chek2 Srp19 Spsb3 Brms1l
Haus3 Atp1b2 Cdca7 Zfp456 Zfp869 Vps51 Rtn3 Umps Myg1 Mcm5 Sowahc Txn2 Cd44 Rps26 Ppp1r21 Socs4 Mir1934 Kif2c Tinf2 Desi1 Dtymk Tmem179b Vegfa Stard4 Ctdspl2
Tmub2 Dhx36 Ing3 Kif15 Haus5 Gatad2a Fam219b Ttc32 Rrm1 Arl4c Mdp1 Ptdss1 Gemin2 Nup37 Dph5 Crnkl1 Med9os 2700099C18Rik Cenpm Rccd1 Mrpl24 Stn1 Zfp706 Aimp2 Jun
Mrps34 Skp2 Actr1a Sumo2 Nt5c3 Cdk5rap1 Cep89 1700037C18Rik Mrpl27 Pik3c3 T2 Wwp2 2310057M21Rik Iws1 Cep295 Eif4ebp2 Cdt1 Sae1 Zfp830 Yars1 Khnyn Larp4b Terf1 Ccdc57 Faf1
Alyref2 Ipo9 Lmna Tfpt Mbd1 Cdc7 Btbd8 Tex30 Depdc1a Pcbp2 Mkrn2 Topbp1 Mtf2 Pcna Csrp1 Pisd-ps1 Dsn1 2410002F23Rik Zfp160 Cdk5rap2 Dhx40 Exosc2 Tesk2 Zfp101 Cntrl
Ikzf5 Hnrnpab Tmem94 Lmbr1l Thoc6 Ahctf1 Rab10 Atic Gins1 Cep192 Plk4 Rpl10 Drosha 4930549G23Rik Alyref Brme1 Mipol1 Tap1 Efcab11 Axin1 Kars1 Cox18 U2af1 Slc38a2 Rrs1
1700001G17Rik Dctn5 Lin9 Gtf3c5 Irf2bpl Dcp2 Zfp36l1 Map1a Kntc1 Ddost Acat2 Mllt1 Gtpbp2 Phtf1os Clcc1 Smc1a Foxm1 D430020J02Rik Cox7c Ckap2 Lmnb2 Psma1 Rpia Pds5b Nutf2
Ranbp3 Ucp2 Ranbp2 Afmid Inf2 Nsl1 Abce1 Chd1l Rpa1 Lrrc45 Cdca7l Trmo Dek Cwc22 Tyw1 Phf20 Cks1b Bcl2l1 Tcerg1 Parp2 Grk5 Zfp622 Ppwd1 Zfp451 Ube2t
Tbp H2ac22 Fancd2 Zfp882 Nqo2 Nup214 Tacc3 Fv1 Dck Shcbp1 Slf1 Fus 2810001G20Rik Ddx27 Nup43 Pold1 H2ac12 4930467K11Rik Spice1 Cep112 Zfp644 Ppil1 Clint1 Apoo Phrf1
Slc25a37 Stil Brip1 Tmem107 Cyp4f41-ps Mageb3 Cr1l Top3a Mfn1 Rfx2 Arhgap35 Morf4l1 Ccp110 Shc1 Usp1 Rbmxl1 Insig1 Setx Zfp511 Ciao2a Dcakd Lrrcc1 Pcnx3 Fabp5 Ift122
Cfap96 Zfp62 Zfyve21 Shprh Asf1b Ubxn11 Xrcc6 Senp2 Ccdc174 Paqr4 Znrd2 Hnrnpd Mpv17l2 Neu1 Spag7 Spop Dgcr8 Gin1 Sh3bgrl3 Atpaf2 Mms22l Pou2f1 Parp11 1600023N17Rik Lbh
Gtf2b Asnsd1 Mapkapk5 Mitd1 Ccdc14 Pip4p1 Ercc1 Wdr5b Pmm1 Dlgap5 Cenpp Cbll1 Eif3f Ccdc18 Gm10433 Zfp148 Dcaf17 Pigm Rpl7l1 Trmt2a Tubgcp2 Wdr62 Naa10 Oip5os1 Alms1
Rab5c Meaf6 Map3k14 Tssc4 Stx12 Terf2 Mettl18 Fancm Msh6 Ccnt1 Ncaph Phb2 Armc7 Prpf19 Ndufb8 Nagk Scfd2 Kbtbd2 Mrps17 Lsm2 Vps16 Blvrb Pih1d1 Tfb1m Nucb1
Ctps1 Bora Cfap184 Luc7l3 Coa4 Wdr89 Suv39h2 Rell1 Lztr1 Cdkn3 Dhrs3 Ssu72 Eldr Znhit3 Wdr90 Tzmp1 Lpar2 Cenpw Dus3l Scamp4 Ptbp3 Nop16 Hells Zmat1 Cahm
Pabir2 Dmtf1 Atl3 D3Ertd751e Fancc Taf1 Caml Miip Pabpc1 Clasp1 R3hcc1l Gtf2h1 H4c14 Nudt2 Gnaz Nemp1 Traf3ip2os1 Smpd4 Cenpl Snu13 Slc68a2 Net1 Srsf1 Cnot10 4932412D23Rik
Tsfm Rad54b Tmem258 Polr1g Pced1a Mrpl12 Banf1 Dennd1a Bsg Alg6 Casp8 Caprin2 Nudt18 Mrpl18 Sec62 Tmem209 Wee1 Use1 Trim27 Mutyh Fanci Zmym1 Neil3 Myo9b AW549877
Rmi1 Nrgn Hjurp Kif24 Atp6v1c1 Ddias Srgap2 Plekha1 Nop58 Hpf1 Nudcd1 Nhp2 Hnrnpa3 Vma22 Trpm7 Emsy Nsmce4a Chrac1 Spdl1 1700066M21Rik Tarbp2 Taf15 Suz12 Dclre1a H2-Q7
Rad51b Pcbp1 Trir Sil1 Gtf2a1 Lyset Rufy1 Xrcc5 Rpl37 Rad50 Mta2 Lrrc49 H2bc18 Ntaq1 Rad54l Mto1 Sf3b3 1700007L15Rik Rpl39 Racgap1 Prdx4 Dnajb9 Mettl4 Pola1 Anapc10
Ndufs7 Recql Psme3 Zfp748 Dhrs7b Trpc2 Slf2 Trappc6b Rpl35a Ttc13 Cstf3 Chek1 Cxcl10 Fh1 Arf2 Phip Gabpa 4632415L05Rik Rab6a Ctnnbip1 Snrnp25 Anapc1 Nxt1 Pms1 Gcat
Pank3 Zfat Gorab Akip1 Prkdc Kpna3 Nfatc2ip Ndufs3 9430038I01Rik Mnd1 Xrcc4 Eif5b Prpf31 BC090627 Mbd4 Anapc2 Anapc15 Msh3 Cdk2 Hnrnph1 Idh3b Zfp110 H3c2 Mrps23 Morn1
Brcc3 Zfp808 Dedd Ly75 Sugt1 Sh3bp5l Med14 9130401M01Rik Atp6v0e Snw1 Gpr137c Mrps33 Hmgxb4 Nmt1 Tradd Sdf2l1 H2ax Dna2 H4c6 Tmem86a Stub1
